Gene list: OV-90
Species: Homo sapiens
Database: Enrichr library DepMap WG CRISPR Screens Sanger CellLines 2019
Set type: genes whose CRISPR knockout reduces the fitness of a cancer cell line
Resource: https://depmap.org/

Genes (416):
ACIN1 ACO2 ACTB ACTR1A ACTR3 ACTR3C ADAR ADAT3 ANLN ANTXRL AP1S2 AQP12B ARF6 ARHGAP29 ARHGEF7 ARL2BP ARPC2 ARPC3 ASCC3 ASH2L ATL2 ATP2B1 ATP5PD AVPR1A BMP8A
BPTF BRAF BRWD1 BTF3 BUD13 C19orf53 C1D CATSPERT CCDC137 CCDC174 CCDC9 CCNB1 CCNC CD3D CD8B CDCA2 CDCA5 CDK12 CDK2 CEBPA CENATAC CENPF CEP192 CEP350 CFLAR
CHORDC1 CIT CLASRP CMC1 CNOT1 CNOT9 COG1 COG3 COG6 COG8 COPS3 CPSF4 CRIPTO CROCC CSTF1 CTAG1B CTAGE9 CXorf58 CXXC1 CYB5R4 CYFIP1 DCLRE1B DDA1 DDX11 DDX19A
DDX3X DHX33 DMRTC1 DNAAF10 DNAJA1 DNAJB6 DNAJC9 DOHH DPAGT1 DPY30 DRD5 DROSHA EAF1 EAPP EFR3A EIF1AY EIF3L EIF4G1 EIF4G2 EIF4H ELK1 ELOF1 ERCC6L ESCO2 EXOC1
EXOC5 EXOC7 FAHD2A FAHD2B FAM168A FAM204A FAR2 FBXW7 FECH FERMT2 FOXA2 FTSJ3 GABPB1 GAR1 GATA6 GBE1 GIGYF2 GLTP GNB1L GOT2 GPHRA GTF2H2 GTF2H3 GTF2H4 GTF3C4
H2AC12 H2AC7 H2AZ1 H3C11 HAP1 HAPSTR1 HASPIN HEPN1 HGS HIKESHI HMGB3 HMHB1 HNRNPCL1 HNRNPM HPCAL1 HSBP1 HSCB HSP90B1 HUS1 HUWE1 HYOU1 ID2 IGF1R IGLON5 IL6ST
ILK INTS10 INTS15 IPO7 IREB2 IRS1 ITGAV ITGB5 JAK1 KANSL1 KAT2A KAT5 KAT7 KDM5C KERA KIF14 KLF5 KLHDC8A KLHL12 KRT31 KRT72 KRT86 KRTAP21-2 KRTAP4-8 KRTAP9-6
LAGE3 LGALS9C LIMS1 LIMS4 LMNA LPCAT3 LSM10 LSM14A MAD2L1BP MAGED4 MANF MAPRE1 MBD3 MBTPS1 MBTPS2 MCMBP MECOM MED1 MED12 MED15 MED25 MED8 MEIS2 METAP1 METAP2
METTL5 MICOS10 MIIP MIS18BP1 MKI67 MMS19 MOB4 MPHOSPH6 MPPE1 MPRIP MRGBP MTAP MYBL2 MYSM1 NAA25 NACA NBAS NCKAP1 NDC1 NDE1 NDOR1 NDUFAB1 NELFA NELFE NFRKB
NFYB NHLRC2 NIPBL NMT1 NOL11 NOLC1 NOP9 NPHP3 NSMCE2 NSMCE3 NUMA1 NUP35 NUP42 OIP5 OSBP OSTC OSTF1 OTUD1 OTUD5 OTUD6B PA2G4 PABPC1L2B PDCD5 PFN1 PHF10
PIGY PIH1D2 PIK3CA PIK3R4 PIP5K1A PKN2 PLA2G4B PNMA6A POLR1E POM121 POTEF POTEG PPP2CA PPP2R2A PPP2R3C PPRC1 PRAC1 PRAME PRAMEF22 PRB1 PRKACA PRP4K PSG5 PSMC5 PSMG2
PTBP1 PTDSS1 PTMS RAB1B RAB6A RAD9A RANBP1 RANBP2 RAP1B RFPL4A RIC1 RICTOR RIMBP3B RMI1 RNF168 RNF4 RNF40 RPAIN RPE65 RPL26L1 RPL36AL RPN1 RPN2 RRP36 RSPH10B2
RTCB RTTN RWDD4 SAP130 SART1 SASS6 SCAP SCARF1 SCG5 SCGB1C1 SEC61B SEC63 SERBP1 SFSWAP SGO2 SIGLEC11 SLC25A28 SLC25A41 SLC25A5 SLC33A1 SLK SMARCA4 SMG7 SMS SNRNP48
SNRPC SOD2 SOX2 SPATA31A3 SRF SRP72 SRPRB SRSF6 SSBP3 SSX5 STAG2 STIL STRADB STRIP1 STT3A STX5 SUMO2 SVBP TADA2B TADA3 TAF2 TAF5 TAF5L TAF6L TAF8
TAPT1 TBC1D10B TBC1D31 TBCC TBL1XR1 TCP11X2 TELO2 THG1L THOC6 TIMCC TIMM22 TIMM29 TLK2 TMEM258 TOE1 TRA2B TRAIP TRIM37 TSC22D2 TSEN2 TTC7A TTF2 TUBA3D TUBB4B TUBG2
TVP23C-CDRT4 TWF1 TYRO3 UBA3 UBA5 UBA6 UBAP2L UBE2N UBE2S UBR5 UFC1 UFL1 UFM1 UROD USP36 USP7 USP8 VCX2 VEZF1 VEZT VHL VPS13D WAC WBP1 WDR46
WDR7 WNK1 XCL1 XRCC2 XRN1 YAP1 YY1 ZBTB2 ZCCHC7 ZCRB1 ZMAT5 ZNF143 ZNF285 ZNF559 ZNF593 ZRSR2
